# NONMMUG044207

Organism: Mus musculus
Source: miEAA, NPInter mature

microRNAs (6):
mmu-miR-1197-3p, mmu-miR-144-3p, mmu-miR-151-3p, mmu-miR-155-5p, mmu-miR-24-3p, mmu-miR-582-5p
